Compound: ZM 306416
Species: Homo sapiens
Database: Probes & Drugs

Targets (6):
- EGFR (epidermal growth factor receptor): inhibitor; biochemical pActivity 8.0
- EPHB2 (EPH receptor B2): biochemical pActivity 5.14
- FGFR1 (fibroblast growth factor receptor 1): biochemical pActivity 5.16
- FLT1 (fms related receptor tyrosine kinase 1): inhibitor; biochemical pActivity 6.09; cellular pActivity 4.8
- FLT4 (fms related receptor tyrosine kinase 4): biochemical pActivity 6.0
- KDR (kinase insert domain receptor): biochemical pActivity 6.0
